Organism: Pseudomonas aeruginosa PAO1
Source: Gene Ontology annotations
Aspect: cellular component
Evidence codes: IBA biological aspect of ancestor

Genes annotated directly (1):
- trmB: part of, IBA

GO term: tRNA methyltransferase complex
A multimeric protein complex involved in the methylation of specific nucleotides in tRNA.
Identifier: GO:0043527
Parent terms: is a methyltransferase complex
